Kinase: UHMK1 (U2AF homology motif kinase 1)
Species: Homo sapiens
Database: KEA3, STRING.bind library
Content: physical partners from STRING

Interacting proteins (29):
- LUC7L2 (LUC7 like 2, pre-mRNA splicing factor)
- SNRPD1 (small nuclear ribonucleoprotein D1 polypeptide)
- SNRPC (small nuclear ribonucleoprotein polypeptide C)
- PRPF39 (pre-mRNA processing factor 39)
- XAB2 (XPA binding protein 2)
- LUC7L3 (LUC7 like 3 pre-mRNA splicing factor)
- FMR1 (fragile X messenger ribonucleoprotein 1)
- SF3A1 (splicing factor 3a subunit 1)
- U2AF2 (U2 small nuclear RNA auxiliary factor 2)
- U2AF1L4 (U2 small nuclear RNA auxiliary factor 1 like 4)
- STMN1 (stathmin 1)
- LUC7L (LUC7 like)
- SNRNP35 (small nuclear ribonucleoprotein U11/U12 subunit 35)
- SNRPG (small nuclear ribonucleoprotein polypeptide G)
- CRNKL1 (crooked neck pre-mRNA splicing factor 1)
- PRPF40A (pre-mRNA processing factor 40A)
- SNRPB (small nuclear ribonucleoprotein polypeptides B and B1)
- SNRNP70 (small nuclear ribonucleoprotein U1 subunit 70)
- ZRSR2P1 (ZRSR2 pseudogene 1)
- ZRSR2 (zinc finger CCCH-type, RNA binding motif and serine/arginine rich 2)
- PAM (peptidylglycine alpha-amidating monooxygenase)
- SNRPN (small nuclear ribonucleoprotein polypeptide N)
- SF3B1 (splicing factor 3b subunit 1)
- SF3A2 (splicing factor 3a subunit 2)
- U2AF1 (U2 small nuclear RNA auxiliary factor 1)
- PQBP1 (polyglutamine binding protein 1)
- PRPF40B (pre-mRNA processing factor 40B)
- SNRPD3 (small nuclear ribonucleoprotein D3 polypeptide)
- LSM7 (LSM7 homolog, U6 small nuclear RNA and mRNA degradation associated)
